# Phenylacetate Metabolism

Organism: Rattus norvegicus
Source: SMPDB, Enrichment Map gene sets
Note: members projected from human orthologs

Genes (1):
- Glyat (glycine-N-acyltransferase)

Identifier: SMP0000126
